# ribosomal small subunit binding

Organism: Mus musculus
Source: miEAA, miRPathDB GO Molecular function mature

microRNAs (3):
- mmu-miR-1a-3p
- mmu-miR-206-3p
- mmu-miR-222-3p
